# NADP binding

Organism: Candidozyma auris
Source: Gene Ontology annotations
Aspect: molecular function
Evidence codes: IEA electronic annotation

Binding to nicotinamide-adenine dinucleotide phosphate, a coenzyme involved in many redox and biosynthetic reactions; binding may be to either the oxidized form, NADP+, or the reduced form, NADPH.

Genes annotated directly: enables, IEA (29):
B9J08_000055, B9J08_000856, B9J08_001227, B9J08_001388, B9J08_002011, B9J08_002350, B9J08_003306, B9J08_003646, B9J08_003709, B9J08_003819, B9J08_004550, B9J08_004764, B9J08_004804, B9J08_005171, CJI97_000061, CJI97_000874, CJI97_001008, CJI97_001367, CJI97_001379, CJI97_001894, CJI97_002202, CJI97_002489, CJI97_003299, CJI97_003381, CJI97_003721,
CJI97_003835, CJI97_003892, CJI97_004902, CJI97_005255

Further genes annotated to more specific terms (1):
B9J08_002303

Identifier: GO:0050661
Synonyms: nicotinamide adenine dinucleotide phosphate binding
Parent terms: is a adenyl nucleotide binding
Child terms with annotated genes: NADP+ binding (1)
